Set: PMC8758144-elife-74272-supp3.xlsx-AP2 REP2-GeneName GTF3A
Species: Homo sapiens
Database: Enrichr library Rummagene transcription factors
Study: PMC8758144
Set type: gene sets mined from supplementary tables of open-access papers
Resource: https://rummagene.com/

Genes (205):
ACTB, ANP32A, ANP32CP, APEX1, ARF6, ARL6IP1, ARMCX3, ASF1B, ATG3, ATP2A2, ATP5F1A, ATP5PF, B2M, BATF3, CAB39, CBX3, CCNA2, CCNB1, CD28, CD3D, CD69, CDK6, CDKN2C, CFL1, CHST11,
CHST2, CHSY1, CKS2, CLIC1, CNOT9, CSK, CSNK1A1, CTDNEP1, DCAF7, DCUN1D5, DDX39B, DLG1, DNAJC8, DUSP2, DYRK1A, EGR1, EIF1, EIF4G2, EIF5A, EIF5AL1, ELF1, ENO1, FBXW7, FMC1, FMC1-LUC7L2,
FMNL1, FRA10AC1, FUS, GAR1, GNAS, GTF2A2, H1-0, H1-10, H1-4, H1-5, H2AC18, H2AC19, H2AC4, H2AC8, H2AX, H2AZ1, H2AZ2, H2BC13, H3-3A, H3-5, H3C13, H3C14, H3C15, H4C1, H4C11,
H4C12, H4C13, H4C14, H4C15, H4C16, H4C2, H4C3, H4C4, H4C5, H4C6, H4C8, H4C9, HAPSTR1, HDGF, HMGB2, HMGN2, HNRNPA0, HNRNPA2B1, HNRNPAB, HNRNPUL1, HNRNPUL2, HSP90AB1, HSP90AB3P, HSPA5, ID3,
IER2, IER3, ING1, KMT2D, LAMTOR5, LARP1, LARP4B, LAT, LEF1, MANF, MAP2K1, MAP2K3, MAP4K4, MAT2B, MAZ, MEPCE, MIDN, MKI67, MOB1A, MORF4L1, MSN, MT1X, MT2A, MTA2, MYB,
NR4A1, NUCKS1, NUCLEOLIN, OGT, PABPN1, PBX2, PCNX3, PDE3A, PDE7A, PHF14, PHLDA1, PIM3, PIP5K1A, PKM, PMAIP1, PNRC2, PPAN, PPAN-P2RY11, PPP6R1, PRDX1, PRKD2, PRKRIP1, PSENEN, PSMA6, PSMB2,
PTMA, PUS1, PYCR2, RAB2A, RAN, RBM39, RBM42, RFXANK, RGCC, RMND5A, RNF167, RPL38, RPL8, RPS16, RPS27L, RRAGA, SAP30L, SEC14L1, SERF2, SET, SETSIP, SF1, SLC1A5, SLC7A5, SMARCB1,
SNRPB, SNRPD1, SNRPF, SOX4, STK11, STK4, STMN1, TAF1D, TAOK1, TMED9, TMSB4X, TRA2B, TRIM28, TUBA1C, TUBB, U2AF2, UBALD2, UBE2S, UBL5, UBXN6, USP1, VAPA, VCP, VGF, WDR26,
YWHAZ, ZC3HAV1, ZFP36L1, ZNF316, ZNF445
